Disease: Hereditary Sensory and Autonomic Neuropathies
Species: Homo sapiens
Database: DisGeNET, curated associations
UMLS: C0027889
Class: Disease or Syndrome

Associated genes (4):
- RETREG1 (reticulophagy regulator 1): score 0.52; CTD, GENOMICS_ENGLAND; 2 papers
- DNMT1 (DNA methyltransferase 1): score 0.36; CTD; 1 papers
- NGF (nerve growth factor): score 0.33; CTD; 0 papers
- NTRK1 (neurotrophic receptor tyrosine kinase 1): score 0.31; CTD; 0 papers
